Organism: Homo sapiens
Source: Probes & Drugs

Targets (4):
- ALDH1A1 (aldehyde dehydrogenase 1 family member A1): biochemical pActivity 4.4
- HTT (huntingtin): biochemical pActivity 4.9
- LMNA (lamin A/C): biochemical pActivity 4.95
- TSHR (thyroid stimulating hormone receptor): biochemical pActivity 4.9

Compound: WAY-646406
